PMC9675280-12950 2022 317 MOESM2 ESM.xlsx-LPS Vs control-Unnamed 1 IRF6
Homo sapiens, Enrichr library Rummagene transcription factors

Study: PMC9675280
Set type: gene sets mined from supplementary tables of open-access papers
Resource: https://rummagene.com/

Genes (1184):
AACS, AAMP, AARS1, AASDHPPT, ABCB7, ABCF1, ABCF2, ABCF2-H2BK1, ABHD10, ABRACL, ACADSB, ACAP2, ACAT2, ACLY, ACO1, ACOT13, ACOT9, ACOX1, ACOX3, ACP3, ACSL1, ACSL4, ACTB, ACTG1, ACTR1A,
ACTR3, ADA, ADAM10, ADAM17, ADAM9, ADAMDEC1, ADAP1, ADGRE2, ADGRE5, ADGRL2, ADI1, ADK, ADRM1, ADSS2, AGL, AGT, AHCYL1, AHSA1, AIF1, AIP, AK1, AK3, AKAP1, AKR1A1, ALCAM,
ALDH1L2, ALG5, AMPD2, AMPD3, ANP32A, ANP32CP, ANP32E, ANXA1, AOC1, AP1B1, AP2S1, AP3D1, AP3M1, AP3S1, APAF1, APEH, APEX1, API5, APIP, APLP2, APOBR, APOC2, APOOL, APRT, ARF4,
ARF5, ARF6, ARFIP1, ARHGAP17, ARHGAP18, ARHGAP27, ARHGAP4, ARHGAP45, ARHGEF6, ARL2, ARL3, ARMC8, ARMC9, ARPC4, ARPP19, ARRB2, ASL, ASNS, ASS1, ATG3, ATG5, ATP13A3, ATP5MG, ATP5MGL, ATP5PB,
ATP5PF, ATP6AP2, ATP6V0A1, ATP6V1B2, ATP6V1G1, ATP6V1H, ATXN2, ATXN7L3B, AUP1, BABAM2, BASP1, BAZ1A, BCAP29, BECN1, BLMH, BLVRA, BPNT1, BPNT2, BRCA1, BROX, BSG, BST1, BST2, BTF3L4, BTRC,
BZW2, C1QBP, C2, CAB39, CACYBP, CAD, CAMK1, CAMK2D, CAPRIN1, CAPZA2, CARS1, CBR1, CBX3, CBX5, CC2D1B, CCDC134, CCDC25, CCDC93, CCT4, CCT5, CD109, CD14, CD163, CD180, CD2AP,
CD33, CD40, CD44, CD47, CD63, CD74, CD84, CD99L2, CDC27, CDC40, CDC42, CDC50A, CDK1, CDK5, CDK5RAP3, CDK6, CELF2, CES1, CES1P1, CFL1, CHCHD2, CHCHD2P9, CHCHD3, CHI3L1, CHMP4B,
CHMP4BP1, CHMP6, CHRAC1, CIAO1, CIAPIN1, CIRBP, CKAP4, CKAP5, CKB, CLCC1, CLINT1, CLIP2, CMAS, CMC1, CMPK1, CMPK2, CMSS1, CNBP, CNDP2, CNN2, CNOT9, CNP, CNPY2, COA7, COL1A1,
COL6A1, COLEC12, COMMD7, COMT, COPB2, COPE, COPS3, COPS5, COPS6, CORO1A, CORO1B, CORO1C, COX4I1, COX6C, CPNE1, CPNE2, CPSF1, CPSF4, CPSF6, CPT1A, CPVL, CRABP1, CRAT, CRKL, CRYBB1,
CRYBG1, CSDE1, CSF1R, CSNK1A1, CSRP1, CSTA, CTSA, CTSB, CTSC, CTSG, CTSZ, CUL4A, CUL4B, CWC15, CYB5A, CYB5R1, CYBB, CYLD, CZIB, DAB2, DAP3, DAZAP1, DBNL, DBT, DCK,
DCTD, DCTN1, DCTN3, DCUN1D1, DDB1, DDOST, DDT, DDTL, DDX24, DDX3X, DDX42, DDX5, DDX6, DECR1, DENND3, DFFA, DHFR, DHFR2, DHX29, DHX30, DHX38, DIABLO, DIAPH1, DIMT1, DIP2B,
DLAT, DLD, DLGAP4, DNAJA3, DNAJB1, DNAJC11, DNAJC8, DNM2, DNMT1, DOCK10, DOCK2, DPM1, DRG1, DSTN, DTX3L, DTYMK, DYNC1I2, DYNC1LI2, EBNA1BP2, ECHDC1, ECM1, EDF1, EEF2, EGLN1, EHD1,
EIF1AX, EIF1AY, EIF2AK2, EIF2B1, EIF2B2, EIF2B4, EIF2B5, EIF2S1, EIF2S3, EIF2S3B, EIF3E, EIF3I, EIF3K, EIF3M, EIF4A2, EIF4E, EIF4G1, EIF4G3, EIF4H, EIF5A, EIF5AL1, ELAVL1, ELMO1, ELOA, ELOVL5,
ELP1, EMB, EML2, ENOPH1, EPB41, EPHX1, EPN1, ERLEC1, ERMP1, ERP44, ESD, ESYT2, ETFB, ETFDH, EVL, EWSR1, EXOC4, EXOSC8, F13A1, FABP5, FABP5P3, FAF1, FAF2, FAH, FAM50A,
FAR1, FASN, FBP1, FCER1G, FCGR2A, FDPS, FDXR, FEN1, FGD3, FH, FHL1, FILIP1L, FIP1L1, FKBP1A, FKBP1C, FKBP2, FKBP3, FKBP4, FKBP8, FLNB, FLOT2, FMNL1, FTH1, FUBP1, FUCA1,
FUCA2, FUNDC2, FXR1, G3BP1, G3BP2, GABARAPL2, GALM, GANAB, GAR1, GATM, GBA1, GBE1, GBP1, GBP2, GBP3, GCLC, GCLM, GDI1, GFUS, GGA1, GGA3, GGH, GIGYF2, GIMAP8, GIT2,
GLA, GLB1, GLIPR1, GLO1, GLTP, GLUD1, GLUD2, GLUL, GLYR1, GMIP, GMPPA, GMPPB, GMPR2, GMPS, GNAI2, GNAQ, GNG10, GNG5, GNG5B, GNS, GOPC, GOSR1, GOT1, GPATCH11, GPI,
GPNMB, GPX1, GRAMD4, GRHPR, GRK2, GRN, GSN, GSPT1, GSS, GSTM1, GSTM3, GSTM5, GSTP1, GTF2F1, GTF2I, GTPBP1, GTSF1, GUK1, GUSB, GYG1, H1-10, HABP2, HAGH, HARS1, HBB,
HBD, HBS1L, HCFC1, HCLS1, HDLBP, HEATR1, HEBP2, HEXA, HEXB, HINT1, HK1, HK2, HM13, HMBS, HMGB1, HMGB2, HMGB3, HMGCL, HMOX1, HNRNPA0, HNRNPA2B1, HNRNPA3, HNRNPF, HNRNPK, HNRNPLL,
HNRNPR, HPCAL1, HSD17B11, HSP90AA1, HSP90AA4P, HSP90B1, HSP90B2P, HSPA5, HSPH1, HVCN1, HYOU1, ICAM1, IDH3A, IFI35, IGBP1, IGBP1C, IGF2BP2, IGFBP7, IK, IKBKB, IKBKG, IL16, IL4I1, ILF2, ILKAP,
INF2, IPO7, IPO9, IRF2BP2, ISG15, ITGA4, ITGA5, ITGAL, ITGB1, ITGB5, ITGB7, ITM2B, IVD, IWS1, JPT1, JPT2, KDM1A, KDM4A, KHSRP, KIF2C, KIF4A, KIF4B, KPNA2, KPNA3, KRAS,
KRR1, KYAT3, KYNU, LACTB2, LAIR1, LAIR2, LAMP1, LARP7, LARS2, LEMD2, LGALS1, LIMA1, LONP1, LPCAT2, LPXN, LRRC40, LRRC47, LRRC57, LRRC8D, LSM14A, LSM2, LSM4, LTA4H, LUC7L2, LUC7L3,
LUZP1, LYAR, LYN, LYPLAL1, LYZ, MACF1, MAK16, MAN2C1, MANBA, MANF, MAPK14, MAPK9, MAPKAPK2, MAPRE2, MARCKS, MARCKSL1, MARK3, MARS1, MAT2A, MAT2B, MAVS, MBOAT7, MCCC2, MCM2, MCM3,
MCM4, MCM5, MCM6, MCM7, MDN1, ME1, ME2, MECP2, MEF2C, MEFV, METTL3, MICAL1, MICOS10, MICOS13, MILR1, MIX23, MKI67, MLEC, MMP14, MMP9, MNDA, MORF4L1, MPI, MRPL1, MRPL39,
MRPL50, MRPS22, MRPS27, MRPS31, MRTO4, MSH2, MTHFD2, MTIF2, MTMR14, MVP, MX1, MX2, MYBBP1A, MYL6, MYO18A, MYO1F, MYO9B, NACA, NADK, NAGA, NAGK, NAIP, NAMPT, NANS, NAPA,
NAT1, NAT2, NAXE, NCAPG, NCAPH, NCF2, NDUFA10, NDUFA3, NDUFA9, NDUFAB1, NDUFB10, NDUFB3, NDUFB9, NDUFS1, NDUFS5, NDUFV1, NEDD8, NEMF, NFATC2, NFKB1, NFKB2, NIBAN1, NIBAN2, NIPSNAP2, NKRF,
NLRX1, NME1, NME1-NME2, NME2, NME2P1, NMI, NMNAT1, NOL11, NONO, NOP10, NPC2, NPEPPS, NPLOC4, NQO2, NRAS, NRBP1, NRGN, NRP1, NUB1, NUCKS1, NUDC, NUDT21, NUDT5, NUMA1, NUP88,
NUP93, NUTF2, OAS1, OAS2, OCIAD1, OGA, OGFR, OGT, OSBPL11, OSBPL8, OSTF1, OTULIN, OXR1, P3H1, P4HB, PACSIN2, PAK1, PAPSS1, PARK7, PARN, PARP1, PARP12, PARP4, PARP9, PBDC1,
PBK, PBXIP1, PCBP2, PCM1, PCMT1, PCNA, PCNP, PCYOX1, PCYT1A, PDE12, PDLIM5, PDP1, PDS5A, PDXK, PEPD, PEX13, PEX14, PFDN2, PFDN5, PFDN6, PFKP, PGGT1B, PHB1, PHB2, PHIP,
PHPT1, PICALM, PIEZO1, PIGK, PIK3R1, PIK3R4, PIN1, PIP4K2A, PKM, PLA2G4C, PLCB2, PLCB3, PLCG2, PLD3, PLEK, PLEKHF2, PLEKHO2, PLPBP, PLSCR1, PLXNB2, PML, PNN, PNPT1, POGZ, POLD2,
POLD3, POLE3, POLR1D, POLR2B, POLR2J, POLR2J2, POLR2J3, PPA1, PPCS, PPIA, PPIB, PPIE, PPIL3, PPIL4, PPIP5K2, PPP1CA, PPP1CB, PPP1R10, PPP1R12A, PPP1R18, PPP1R2, PPP1R2B, PPP1R2P1, PPP1R7, PPP2R5A,
PPP2R5D, PPP3CA, PPP3R1, PPP4R2, PPP4R3A, PPP6C, PPT1, PRAM1, PRCP, PREB, PREP, PRKAG1, PRKAR1A, PRKCD, PRMT5, PRPF31, PRPF40A, PRPF6, PRPF8, PRPS1, PRRC2A, PSMA1, PSMB1, PSMC3, PSMD6,
PSME1, PSME3, PSMG1, PSTPIP2, PTBP3, PTDSS1, PTGS1, PTK2B, PTPN1, PTPN6, PTPN7, PTPRC, PTPRJ, PTRH2, PTTG1IP, PUF60, PUM1, PURA, PWP1, PYCARD, PYCR2, PYGL, PYHIN1, QARS1, RAB11FIP1,
RAB13, RAB24, RAB29, RAB31, RAB35, RAB4A, RAB5IF, RAB6A, RAB6C, RAB6D, RAB7A, RAB7B, RAB9A, RABGAP1L, RABGGTB, RAD21, RALB, RAN, RAP1B, RAP1BL, RAP1GDS1, RARS2, RASA1, RASSF5, RB1,
RBBP4, RBBP7, RBM14, RBM14-RBM4, RBM17, RBM26, RBM34, RBM4B, RBMS1, RBMX, RBPJ, RCC2, RCN1, RCSD1, RDH11, RDX, RECQL, REPS1, RFC4, RFTN1, RGS10, RHEB, RHOG, RHOT1, RIC8A,
RIDA, RIGI, RNASEL, RNASET2, RNF213, RNF214, RNH1, RNPS1, RPA1, RPA2, RPL12, RPL13, RPL18, RPL19, RPL21, RPL22, RPL23, RPL27A, RPL3, RPL32, RPL35A, RPL37A, RPL37AP8, RPL4, RPL7L1,
RPL8, RPLP0, RPLP0P6, RPLP1, RPN1, RPRD2, RPS11, RPS14, RPS16, RPS20, RPS21, RPS23, RPS25, RPS27A, RPS3A, RPS4X, RPS6KA1, RPS6KA3, RRAGC, RRAS, RRM1, RRP1, RSU1, RTCA, RTF2,
RTN4, RUVBL1, S100A4, S100A6, S100A8, SAE1, SAP18, SAP30BP, SARNP, SATB1, SCAF11, SCAMP1, SCCPDH, SCPEP1, SDCBP, SDF2, SDF4, SEC13, SEC23B, SEC23IP, SEC24C, SEC24D, SEC62, SELENOF, SENP7,
SEPTIN2, SEPTIN6, SERBP1, SERPINF1, SET, SETD3, SETSIP, SF1, SF3B2, SF3B5, SFSWAP, SGTB, SH3BGRL, SH3BGRL3, SH3GL1, SIGLEC6, SIN3A, SIPA1, SKAP2, SKIC3, SKP1, SLAIN2, SLC16A1, SLC16A3, SLC25A1,
SLC25A10, SLC25A20, SLC25A3, SLC2A1, SLC35B2, SLC38A10, SLC3A2, SMC4, SMNDC1, SNF8, SNRNP40, SNRNP70, SNRPC, SNRPD2, SNTB1, SNU13, SNW1, SNX1, SNX2, SNX3, SOD1, SOD2, SORD, SPATS2L, SPC24,
SPCS2, SPCS3, SPG21, SPN, SPTBN1, SPTLC1, SQOR, SQSTM1, SRP9, SRRM1, SRSF11, SRSF3, SRSF5, SSH3, SSNA1, ST14, STAG2, STAM2, STAT1, STAT2, STAT5A, STAT6, STIM1, STING1, STK4,
STMN1, STRN3, STT3B, STX3, STXBP3, SUB1, SUCLG1, SULT1A1, SULT1A2, SULT1A3, SULT1A4, SUPT16H, SYPL1, TACO1, TAGLN2, TAOK3, TBC1D13, TBC1D15, TBC1D2, TBC1D23, TBCA, TBCE, TBL1XR1, TCERG1, TDRD7,
TECR, TFAM, TFCP2, TFG, TGM2, THBS1, THOC3, THRAP3, TIAL1, TIMM10, TIMM13, TIMM9, TIMMDC1, TK1, TKFC, TLE3, TLN1, TM9SF1, TM9SF3, TMED7, TMED7-TICAM2, TMEM126A, TMEM165, TMEM192, TMEM214,
TMPO, TMSB10, TMSB4X, TMX2, TMX3, TNFAIP8, TNIP1, TNPO1, TNS3, TOM1, TOMM40, TOMM5, TOMM70, TOP2A, TOP2B, TOR1AIP1, TOR1AIP2, TPCN1, TPI1, TPM1, TPP2, TRAF3IP3, TRAPPC2L, TRAPPC3, TRAPPC8,
TSC22D1, TSNAX, TST, TTLL12, TWF2, TXLNA, TXN, TXNDC12, TXNDC17, TXNDC9, TXNIP, TXNL1, TXNRD1, TXNRD2, TYK2, TYMP, U2SURP, UAP1L1, UBE2C, UBE2E1, UBE2I, UBE2K, UBE2N, UBE2NL, UBE2O,
UBE2R2, UBE2V2, UBE3C, UBE4A, UBL5, UBLCP1, UBQLN2, UBTF, UBXN7, UCHL3, UCHL5, UFD1, UFM1, UGDH, UGP2, UMPS, UQCRC2, UQCRFS1, UQCRFS1P1, USP11, USP14, USP47, USP7, UTP14A, UTP14C,
UTP23, UTP4, VAMP8, VASP, VAV3, VCAN, VDAC3, VPS13C, VPS28, VPS33B, VRK1, VTI1B, VWA5A, WARS1, WAS, WASF2, WBP11, WBP2, WDFY1, WDR11, WDR12, WDR36, WDR43, WDR75, WDR91,
WNK1, XPO4, XPOT, XRN2, YBX1, YLPM1, ZC3H18, ZNF622, ZYX
